Gene set: Regulation of Secretion (GO:0051046)
Species: Homo sapiens
Database: Enrichr library GO Biological Process 2026
Set type: genes annotated to a Gene Ontology biological process
Resource: http://www.geneontology.org/

Genes (21):
OAS2 PTPRN2 MYO6 PTPRN CES1 NRG1 ICA1 ICA1L PYY EGF RHBDD1 CLDN2 FGF10 LACRT SCIN NPY2R OPRK1 POFUT2 ACSL3 ERBB3 KCNQ1
